Pieris rapae: curated Gene Ontology annotations
Source: UniProt-GOA
Evidence codes: IDA direct assay

2'-deoxyguanosine DNA ADP-ribosyltransferase activity (molecular function, GO:0030591)
- Q9U8Q4 (Pierisin): enables, IDA PMID:11592983

photoreceptor activity (molecular function, GO:0009881)
- PrB (G-protein coupled receptors family 1 profile domain-containing protein): enables, IDA PMID:21124838
- PrV (G-protein coupled receptors family 1 profile domain-containing protein): enables, IDA PMID:21124838

DNA ADP-ribosylation (biological process, GO:0030592)
- Q9U8Q4: involved in, IDA PMID:11592983

apoptotic process (biological process, GO:0006915)
- Q9U8Q4: involved in, IDA PMID:10485873
